# deneddylation

Organism: Homo sapiens
Source: Harmonizome dataset GeneRIF Biological Term Annotations
Set type: biological term
Association: gene-biological term associations from literature-supported statements describing functions of genes
Measurement: association by literature curation

Genes (13):
NEDD8, COPS5, COPS6, SENP8, TP73, E2F1, CUL1, USP15, APC, SKP2, CTNNB1, CASP3, CDKN1B
